diamine N-acetyltransferase activity
Xenopus laevis, Gene Ontology annotations

Catalysis of the reaction: an alkane-alpha,omega-diamine + acetyl-CoA = an N-acetylalkane-alpha,omega-diamine + CoA + H+.

Identifier: GO:0004145
Synonyms: diamine acetyltransferase activity
Parent terms: is a N-acetyltransferase activity
Aspect: molecular function
Evidence codes: IEA electronic annotation

Genes annotated directly (3):
- sat1.L (spermidine/spermine N1-acetyltransferase 1 L homeolog): enables, IEA
- sat1.S (spermidine/spermine N1-acetyltransferase 1 S homeolog): enables, IEA
- sat2.L (spermidine/spermine N1-acetyltransferase family member 2 L homeolog): enables, IEA
